# KLRG1 (killer cell lectin like receptor G1)

Organism: Homo sapiens
Source: TFLink, small-scale evidence

Targets (2):
- INS (insulin): inferred by curator [TRRUST]; PMID 21830322, 16461554, 29087512
- PC (pyruvate carboxylase): inferred by curator [TRRUST]; PMID 17149590, 29087512
